Gene set: HP_SMALL_HYPOTHENAR_EMINENCE
Species: Homo sapiens
Database: MSigDB 2026.2.Hs, Human Phenotype Ontology
Description: Small hypothenar eminence. Reduced muscle mass on the ulnar side of the palm, that is, reduction in size of the hypothenar eminence. [https://orcid.org/0000-0002-0736-9199, PMID:19125433]
Exact source: HP:0010487

Members (6):
DHRS3, EIF4A3, FGD4, NDC1, RPL11, TBX5
